Organism: Homo sapiens
Source: Harmonizome dataset DISEASES Text-mining Gene-Disease Association Evidence Scores 2025
Set type: disease
Association: gene-disease associations from automated text-mining of biomedical literature
Measurement: association by text-mining

Genes (173):
DICER1, DROSHA, TP53, TARBP2, NKX2-1, CD99, MYOG, CD99L2, XPO5, KRAS, SYP, PRKAR1A, ALK, EGFR, CTNNB1, WT1, CABLES1, NUTM1, KRT7, NF1, ENO2, NAPSA, ROS1, EWSR1, CALB2,
BRAF, SMARCA4, SMARCB1, USP8, GPR101, USP48, FOXL2, DGCR8, MEN1, TBX19, TLE1, NCAM1, CD34, CD274, AFP, KRT5, SSX2, RET, SALL4, GNAS, PIK3CA, MYCN, PTEN, MYOD1, POMC,
INO80D, CDKN1B, KIT, CEACAM5, NRAS, MYC, NTRK3, BCL2, ETV6, AIP, PAX8, SHH, SSX1, MTOR, CHGA, AGO2, AKT1, ERBB2, DIS3L2, PIK3CG, KRT20, LEUTX, LIN28A, ATRX, SOX2,
STK11, PAX3, PIK3CB, SIX1, TERT, BRCA2, CCND1, MME, PTCH1, PIK3CD, BRCA1, CDK4, PAX7, SS18, PMS2, MSH6, AGO1, CDX2, CDKN2A, HRAS, FGFR1, TARBP1, TBC1D21, PIWIL1, MSH2,
MET, PIWIL4, PALB2, EML4, ATM, SDHB, FGF10, MLH1, SDHD, TNRC6A, FOXO1, GEMIN4, GPC3, PRAME, DDX5, ESR1, E2F1, IGF2, TP63, PRL, PDGFRA, CDH1, KBTBD4, FOXR2, NTRK1,
GFAP, FGFR2, ERBB4, H3C12, EGF, H3-3B, SSTR5, SST, TGFB1, PDE4DIP, SSX4B, PRKACG, MDM2, RNH1, SSX4, PRKACA, NUTM2A, SSX2B, PRKACB, TSC2, PXDNL, SOX10, KRT19, PXDN, ETV4,
KMT2D, GLI1, CDK2, SDHA, EZHIP, CHEK2, FGFR4, OR5D16, FGFR3, RB1, PHOX2B, EEF1G, NSD3, AGO3, AMER1, LAMB4, BRD4, XPO6, BICRAL, H3-5, H3-4, FLCN, H3C13

Gene set: Blastoma
A malignant neoplasm composed of undifferentiated cells. (Experimental Factor Ontology, EFO_0005785)
